Organism: Homo sapiens
Source: miEAA, miRWalk GO mature

microRNAs (6):
- hsa-miR-192-5p
- hsa-miR-215-5p
- hsa-miR-23b-3p
- hsa-miR-26b-5p
- hsa-miR-335-5p
- hsa-miR-877-3p

microRNA set: GO0036128 catsper complex
